Organism: Homo sapiens
Source: Human Reference Atlas ASCT+B tables
Organ: bone marrow

Gene markers (9):
- CLC (Charcot-Leyden crystal galectin)
- CPA3 (carboxypeptidase A3)
- GATA2 (GATA binding protein 2)
- HDC (histidine decarboxylase)
- HPGDS (hematopoietic prostaglandin D synthase)
- IL5RA (interleukin 5 receptor subunit alpha)
- KIT (KIT proto-oncogene, receptor tyrosine kinase)
- MS4A3 (membrane spanning 4-domains A3)
- TPSAB1 (tryptase alpha/beta 1)

Protein markers (3):
CD127hi, CD125+, FcER1A+

Cell type: mast cell, bone marrow
Located in: Bone marrow
